# methacholine

Organism: Rattus norvegicus
Source: DrugCentral

Targets (4):
- Chrm1 (cholinergic receptor, muscarinic 1): agonist; pEC50 6.4; gpcr
- Chrm4 (cholinergic receptor, muscarinic 4): pKi 5.8; gpcr
- Chrm2 (cholinergic receptor, muscarinic 2): pKi 7.23; gpcr
- Chrm3 (cholinergic receptor, muscarinic 3): agonist; pEC50 6.92; gpcr
